Organism: Homo sapiens
Source: Harmonizome dataset HMDB Metabolites of Enzymes
Set type: metabolite
Association: protein-metabolite associations by manual literature curation
Measurement: association by literature curation

Genes (34):
PNLIPRP2, MTTP, CD36, LPL, CPT1A, PNPLA4, CES1, LIPE, PNPLA3, APOE, LIPF, SLC27A1, MGLL, APOC3, PLB1, APOB, LIPA, DGAT1, PNLIP, MOGAT1, LIPC, CEL, DGAT2, APOA4, MOGAT3,
APOA5, APOA1, PNLIPRP1, CPT1B, LIPG, MOGAT2, CPT2, CETP, P4HB

Gene set: TG(18:2(9Z,12Z)/22:5(7Z,10Z,13Z,16Z,19Z)/20:4(8Z,11Z,14Z,17Z))
Link: http://www.hmdb.ca/metabolites/HMDB52811
